Relations of Saccharomyces cerevisiae SRP14 in curated interaction databases, through Pathway Commons

SRP14 interacts with CCR4 (BioGRID) [PMID 29158339]; NAB2 (BioGRID) [PMID 19840948]; SLF1 (BioGRID) [PMID 22271760]; SRP54 (IntAct/BioGRID) [PMID 14681587, 16429126, 16554755, 22940862]; SRP68 (IntAct/BioGRID) [PMID 14681587, 16429126, 16554755, 22940862]; SRP72 (IntAct/BioGRID) [PMID 10921896, 14681587, 16429126, 16554755, 18467557]; SSA1 (IntAct) [PMID 19536198]; SSA2 (IntAct) [PMID 19536198]; SSH1 (IntAct/BioGRID) [PMID 18467557].
SRP14 is in a complex with SRP54 (IntAct) [PMID 1655273, 14681455, 15718142, 15837181]; SRP68 (IntAct) [PMID 1655273, 14681455, 15718142, 15837181]; SRP72 (IntAct) [PMID 1655273, 14681455, 15718142, 15837181].